GO term: positive regulation of protein catabolic process in the vacuole
Species: Homo sapiens
Database: Gene Ontology annotations
Description: Any process that activates or increases the frequency, rate or extent of protein catabolic process in the vacuole.
Identifier: GO:1904352
Synonyms: up regulation of protein catabolic process in the vacuole; up-regulation of protein catabolic process in the vacuole; upregulation of protein catabolic process in the vacuole
Parent terms: is a positive regulation of protein catabolic process; is a regulation of protein catabolic process in the vacuole
Regulates: positively regulates protein catabolic process in the vacuole
Child terms with annotated genes: positive regulation of lysosomal protein catabolic process (6)
Aspect: biological process
Evidence codes: IC inferred by curator; IMP mutant phenotype

Genes annotated directly (2):
- CD81 (CD81 molecule): involved in, IMP (has input TFR2) PMID:25635054
- RNF128 (ring finger protein 128): involved in, IC (has input CD81) PMID:25635054

Further genes annotated to more specific terms (6):
LRP1, MARCHF2, GGA3, LDLR, LRP2, LAPTM5
